IRF8 (Homo sapiens): relations recorded in MSigDB transcription factor motif sets

IRF8 controls expression of ADAM8; ADAR; AIF1; ALDH1A1; ANGPTL4; ARHGEF6; ARL5B; ARMCX6; ASCL2; ASPA; ATP10A; ATP11C; ATP5PD; B2M; BANK1; BATF2; BBX; BCL11A; BST2; BTAF1; CABLES1; CASK; CASP7; CBX4; CCDC140.
IRF8 controls expression of CCDC6; CDK6; CDKN2C; CELF3; CHD6; CHST1; CITED4; CMTR1; CNTFR; COL4A1; COL4A2; CPEB4; CRACR2B; CREBZF; CSAD; CTSS; CXCL16; CXCR4; CYB561D1; CYB5B; CYP7A1; DAGLA; DAPP1; DDB2; DGKA.
IRF8 controls expression of DIO2; DNAH6; DTX3L; DUSP10; ECM2; EIF5A; ELAVL2; ELK4; EMP1; ENPP2; ENTPD1; EPN1; ERBB2; EREG; ESR1; FAM53B; FERRY3; FES; FGF6; FGF9; FMR1; FNBP1L; FRY; FUT8; GATA6.
IRF8 controls expression of GPR22; GRIPAP1; GSDMD; GZMK; H1-2; HAPLN1; HAS3; HDAC4; HIVEP1; HMCN1; HNRNPD; HOXA13; HOXA3; HOXB7; HPCAL1; IDO1; IFI35; IFI44; IFIH1; IFIT3; IFNB1; IFNL2; IFNL3; IKZF2; IL10.
IRF8 controls expression of IL18BP; IL1RAPL1; IL21; IL22RA1; IL27; IRAG2; IRAK1; ISG15; ITPR1; ITPR3; JADE2; KCNJ1; KCNMB3; KDM2A; KLHL13; KRT12; KTN1; KYNU; LAMA3; LGALS8; LGI1; LINC01565; LRP2; LRRN3; LURAP1L.
IRF8 controls expression of LY75; LY86; LYSMD2; MAML3; MAP2K6; MAP3K11; MCUB; MED13; MEIS2; MGAT4A; MOV10; MPDZ; MSX1; MXI1; NABP2; NDRG3; NFKB1; NIPBL; NKX2-2; NOL4L; NPAS3; NPR3; NT5C3A; OSR2; OTX1.
IRF8 controls expression of P2RY13; PARP12; PARP9; PAX3; PCDHGC3; PHF6; PIGR; PIGV; PIK3R3; PKP4; PLD5; PLP1; POU4F1; PPARGC1A; PPP2R5C; PRDM16; PRDX5; PRKD2; PSMA3; PSMB8; PSMB9; PTK2; PURA; PYM1; R3HDM2.
IRF8 controls expression of RAD51AP1; RAPGEF6; RBCK1; RBM39; RCOR1; RIPK2; RRBP1; SATB2; SCML1; SEMA6D; SIK3; SIX1; SKIDA1; SLC11A2; SLC12A7; SLC15A3; SLITRK6; SORBS1; SOS1; SP110; SP140; SP8; SREK1; ST3GAL4; STAT6.
IRF8 controls expression of SYNCRIP; SYNE2; TAP1; TAPBP; TAPBPL; TBX1; TCF15; TCIRG1; TEK; TFDP2; TFEC; TGIF1; THBS1; TLR7; TNFRSF17; TNFRSF19; TNFSF13B; TNFSF15; TOP1; TOR1AIP1; TRMT112; TRPM3; TSKU; TSPAN2; TUBB6.
IRF8 controls expression of TWIST1; UBA7; UBR3; USF1; USP28; USPL1; VGLL4; WDR82; XRN1; ZBP1; ZBTB18; ZBTB33; ZEB2; ZER1; ZFPM1; ZIC5; ZMYND15; ZNF296; ZNF407; ZPBP2.
IRF8 has its expression controlled by ELF1; SPI1; STAT5B [PMID 18342552].